cfa-miR-210
Canis lupus familiaris, miRDB v6.0

Method: targets predicted by MirTarget, scored from 50 to 100; a score above 80 is most likely real

Predicted targets, score 80 to 90 (2):
EBF2, SP4

Predicted targets, score 90 to 100 (1):
- ZNF518A (zinc finger protein 518A)

Transcript models since retired from RefSeq, score 80 or more (2):
XM_843128, XM_005635626
